# sister chromatid cohesion

Organism: Homo sapiens
Source: Gene Ontology annotations
Aspect: biological process
Evidence codes: IBA biological aspect of ancestor; IDA direct assay; IEA electronic annotation; IMP mutant phenotype; ISS sequence or structural similarity; NAS non-traceable author statement; TAS traceable author statement

The cell cycle process in which the sister chromatids of a replicated chromosome become tethered to each other.

Genes annotated directly (20):
- STAG3 (STAG3 cohesin complex component): involved in, IBA
- SMC1A (structural maintenance of chromosomes 1A): involved in, IMP PMID:15917200; IEA; IBA
- ESCO2 (establishment of sister chromatid cohesion N-acetyltransferase 2): involved in, TAS
- RAD21 (RAD21 cohesin complex component): involved in, IEA; IBA
- ESCO1 (establishment of sister chromatid cohesion N-acetyltransferase 1): involved in, TAS
- SMC3 (structural maintenance of chromosomes 3): involved in, NAS PMID:11590136; IMP PMID:15917200
- PLK1 (polo like kinase 1): involved in, TAS
- SMC1B (structural maintenance of chromosomes 1B): involved in, IEA; IBA
- TENT4A (terminal nucleotidyltransferase 4A): involved in, TAS PMID:10066793
- PHB2 (prohibitin 2): involved in, IDA (happens during mitotic cell cycle) PMID:23548868
- MCMBP (minichromosome maintenance complex binding protein): involved in, IMP PMID:20090939
- FBXW7 (F-box and WD repeat domain containing 7): involved in, IMP PMID:15917200
- KIF22 (kinesin family member 22): involved in, IMP PMID:15843429
- RAD21L1 (RAD21 cohesin complex component like 1): involved in, IEA; IBA
- MRE11 (MRE11 double strand break repair nuclease): involved in, IMP PMID:15917200
- STAG2 (STAG2 cohesin complex component): involved in, IMP PMID:15917200; IMP PMID:28296084; IMP PMID:29263825; IBA
- DDX11 (DEAD/H-box helicase 11): involved in, IDA PMID:17105772
- STAG1 (STAG1 cohesin complex component): involved in, IBA
- RAD51C (RAD51 paralog C): involved in, ISS
- REC8 (REC8 meiotic cohesin complex component): involved in, TAS PMID:10207075; IEA

Further genes annotated to more specific terms (30):
BOD1, BUB1, BUB1B, CDCA5, CDK11B, CHTF8, DDX11L8, DDX12P, DSCC1, ESPL1, GTF2B, HASPIN, HDAC8, HORMAD1, HORMAD2, MAU2, MEIKIN, NAA50, NIPBL, PDS5A, PDS5B, POGZ, PPP2R1A, PPP2R1B, PPP2R5C,
PPP2R5D, PTTG1, RB1, SGO1, SGO2

Identifier: GO:0007062
Synonyms: cohesion-mediated DNA tethering
Parent terms: is a cell cycle process; is a chromosome organization
Child terms with annotated genes: mitotic sister chromatid cohesion (25); establishment of sister chromatid cohesion (14); maintenance of sister chromatid cohesion (6); meiotic sister chromatid cohesion (20); centromeric sister chromatid cohesion (10)
